Organism: Caenorhabditis elegans
Source: WormBase development annotations

Genes expressed at this stage: WBPaper00040986 (56):
- alr-1 (Homeobox ARX homolog alr-1)
- ama-1 (DNA-directed RNA polymerase II subunit RPB1)
- attf-4 (AT hook-containing protein attf-4)
- C25D7.10 (TPT domain-containing protein)
- C50F7.5 (Basic proline-rich protein)
- cdc-5L (Cell division cycle 5-like protein)
- ceh-16 (Homeobox protein engrailed-like ceh-16)
- ceh-21 (Homeobox protein ceh-21)
- ceh-41 (Homeobox domain-containing protein)
- ceh-43 (Homeobox domain-containing protein;Homeobox protein ceh-43)
- ceh-6 (Homeobox protein ceh-6)
- cep-1 (Transcription factor cep-1)
- cnd-1 (Neurogenic differentiation factor 1)
- dhhc-10 (Palmitoyltransferase)
- die-1 (C2H2-type domain-containing protein)
- dsl-1 (Delta-like protein dsl-1)
- egl-27 (Egg-laying defective protein 27;GATA-type domain-containing protein)
- egl-5 (Homeobox protein egl-5)
- elt-1 (GATA-type domain-containing protein;Transcription factor elt-1)
- elt-6 (Transcription factor elt-6)
- eor-1 (C2H2-type domain-containing protein;Zinc finger protein)
- F21D5.9 (C2H2-type domain-containing protein)
- fkh-4 (Forkhead box protein fkh-4)
- gadr-1 (pseudo)
- ges-1 (Gut esterase 1)
- glp-1 (glp-1/Notch intracellular domain)
- lin-26 (Transcription factor lin-26)
- lin-39 (Homeobox protein lin-39)
- lsy-27 (Zinc finger protein lsy-27)
- mab-5 (Homeobox protein mab-5)
- madf-10 (MADF domain-containing protein)
- mnm-2 (Zinc finger protein mnm-2)
- moe-3 (CCCH-type zinc finger protein moe-3)
- myrf-2 (Myelin regulatory factor homolog 2, N-terminal)
- nfyb-1 (Nuclear transcription factor Y subunit nfyb-1)
- nhr-171 (Nuclear receptor domain-containing protein)
- nhr-23 (Nuclear hormone receptor family member nhr-23)
- nhr-25 (Nuclear hormone receptor family member nhr-25)
- nhr-49 (NR LBD domain-containing protein;Nuclear hormone receptor family member nhr-49)
- nhr-68 (NR LBD domain-containing protein;Nuclear hormone receptor family member nhr-68)
- nhr-69 (Nuclear hormone receptor family member nhr-69)
- pal-1 (Homeobox protein pal-1)
- pgp-3 (Multidrug resistance protein pgp-3)
- pha-4 (Defective pharyngeal development protein 4)
- R144.3 (C2H2-type domain-containing protein)
- rad-54.L2 (Helicase ARIP4;Helicase ATP-binding domain-containing protein)
- rbm-26 (C3H1-type domain-containing protein;RRM domain-containing protein)
- saeg-2 (Suppressor of activated egl-4 protein 2)
- sdz-28 (BTB domain-containing protein)
- sup-37 (C2H2-type domain-containing protein)
- swsn-7 (ARID domain-containing protein;SWI/SNF chromatin remodeling complex subunit swsn-7)
- tbx-8 (T-box transcription factor tbx-8)
- tps-2 (Alpha,alpha-trehalose-phosphate synthase;Trehalose-6-phosphate phosphatase C-terminal domain-containing protein)
- ttx-3 (LIM/homeobox protein ttx-3)
- unc-130 (Forkhead box protein unc-130)
- zip-8 (bZIP transcription factor 8)

Life stage: 438 min post first-cleavage Ce
The time period encompassing the 438th minute post first cleavage at 20 Centigrade with respect to Sulston's lineage tree.
Identifier: WBls:0000549
Parent terms: is a occurrent; is a C. elegans life stage occurring during 1.5-fold embryo; part of 1.5-fold embryo Ce
